elastin metabolic process
Gallus gallus, Gene Ontology annotations

The chemical reactions and pathways involving elastin, a glycoprotein which is randomly coiled and crosslinked to form elastic fibers that are found in connective tissue.

Identifier: GO:0051541
Synonyms: elastin metabolism
Parent terms: is a glycoprotein metabolic process
Aspect: biological process
Evidence codes: IEA electronic annotation

Genes annotated directly (1):
- HIF1A (hypoxia inducible factor 1 alpha subunit): involved in, IEA
